# GOBP_POSITIVE_REGULATION_OF_POSTSYNAPTIC_MEMBRANE_ORGANIZATION

Organism: Mus musculus
Source: MSigDB 2026.2.Mm, GO biological process

positive regulation of postsynaptic membrane organization

Members (9):
Git1, Ppfia1, Pick1, Snx27, Ssh1, Dlg4, Grip2, Zdhhc2, Nsf

Exact source: GO:1901628
